# actinic keratosis

Organism: Homo sapiens
Source: Rat Genome Database disease ontology annotations
Evidence codes: IAGP association of genotype and phenotype; IEP expression pattern

White or pink lesions on the arms, hands, face, or scalp that arise from sun-induced DNA DAMAGE to KERATINOCYTES in exposed areas. They are considered precursor lesions to superficial SQUAMOUS CELL CARCINOMA.

Genes annotated directly (4):
- KNSTRN (kinetochore localized astrin (SPAG5) binding protein): severity, IAGP PMID:30972880
- OCA2 (OCA2 melanosomal transmembrane protein): susceptibility, IAGP PMID:24617981
- TGFB1 (transforming growth factor beta 1): IEP PMID:9274625
- CYP26A1 (cytochrome P450 family 26 subfamily A member 1): IEP PMID:22179182

Identifier: DOID:8866
Synonyms: actinic (solar) keratosis; actinic keratoses; senile hyperkeratosis; SK - solar keratosis; solar keratosis
Parent terms: is a pre-malignant neoplasm; is a keratosis
